Organism: Homo sapiens
Source: Rat Genome Database disease ontology annotations
Evidence codes: IAGP association of genotype and phenotype

Genes annotated directly (1):
- POLD1 (DNA polymerase delta 1, catalytic subunit): IAGP from OMIM; IAGP from ClinVar PMID:19282447; IAGP from ClinVar PMID:24033266; 2 more

Disease: immunodeficiency 120
A combined T cell and B cell immunodeficiency that is characterized by the onset of recurrent upper and lower respiratory tract infections in early childhood and that has material basis in homozygous or compound heterozygous mutation in the POLD1 gene on chromosome 19q13.
Identifier: DOID:0061086
Parent terms: is a autosomal recessive disease; is a combined T cell and B cell immunodeficiency
